Disease: dilated cardiomyopathy 1FF
Species: Homo sapiens
Database: GenCC gene-disease validity submissions
Identifier: MONDO:0013211

Genes (1):
- TNNI3 (troponin I3, cardiac type): strong (autosomal dominant, ClinGen) PMID:2226790 PMID:15070570; strong (autosomal dominant, Labcorp Genetics (formerly Invitae)) PMID:242568 PMID:280804
